base
Homo sapiens, Harmonizome dataset GeneRIF Biological Term Annotations

Set type: biological term
Association: gene-biological term associations from literature-supported statements describing functions of genes
Measurement: association by literature curation

Genes (295):
IL6, HSPA1A, BTK, MC1R, SMARCB1, WRN, IL1B, PPOX, ZBTB7B, SNRPA, DUSP18, JUN, SERPINA5, MIR17, BAG3, FEN1, EP300, MGMT, SPINK1, PDE6A, USH1G, LAG3, IL19, RS1, RAD51,
SMN1, FMR1, FAM168A, MAFB, UTRN, CHIA, CBS, PLAU, G6PD, HMGA2, POLK, NUCLEOLIN, ATMIN, ACVRL1, ABCD1, NPR2, NEIL3, PCNA, MIR184, CCR5, RDH5, NPR3, RGR, GP9, CD1D,
KRAS, WWP1, ROBO3, ALG6, ACAT1, TLL1, RAB3B, ENAM, CYBB, GLRA1, MAPRE1, HES1, CYP2D6, RP2, GLI1, LIG3, MBD4, KIR2DS1, PANK2, PLA2G2A, RAD9A, GH1, SPATA2, GLUD1, VWF,
SCN5A, SSBP1, BPIFA4P, TFAM, NEIL2, POLG, GADD45A, FKBP10, MT-CO3, MCM7, POLI, LAMA2, ESR1, FANCG, MAPT, POLB, PDE4DIP, VCP, PDGFRA, MYH9, XPC, ERCC6, WARS1, F12, SAT1,
MUTYH, MPZ, LPL, APC, CDKN1A, PRKN, AICDA, MAOB, DMC1, EGFR, MT-ND1, COL18A1, PTPN11, EIF2AK3, SPHK1, MIR106B, HTT, NF1, AGO2, SMN2, ALB, BAX, APTX, TTC21B, CYP17A1,
POT1, NHERF2, MPG, TUBB3, SMPD1, DICER1, GNAS, UNG, SCN1A, HAS2, ITGA3, MAPRE3, NR3C1, SLC26A4, GAST, POLL, JAK2, NPM1, OGG1, SOD1, KCNQ1, CCND1, F7, TOP1, WFS1,
HLA-G, TDP1, NSD1, RB1, CEP162, GNS, CREBBP, ALOX5, RHO, VAV1, GJA1, PRKAR1A, SMUG1, ANKH, WT1, ARL3, SLC9A6, CACNA1F, APEX1, RNU4-1, KIR2DL1, MSH2, CCM2, TP53, ACHE,
ELANE, MITF, SELENON, SERPINC1, XRCC1, PUM2, HUS1, WWP2, PPM1D, ERCC2, UCK2, EXT1, CRYBA1, CRABP2, GP1BA, TGFB1, WAS, RNR2, POLE, TXN, FGFR3, LIG1, SEC14L3, MFRP, BDNF,
ERCC1, SNRNP48, ERBB2, PARP1, ADAR, TPM2, SLC4A11, HLA-B, POLQ, ZFYVE9, STUB1, SIL1, PUM1, PGR, CKAP4, APOBEC3A, POLH, HRAS, ITCH, PTEN, BBS4, UGT1A9, FOXO4, LMBR1, FARSB,
VEGFA, TGS1, MKI67, MT-ND2, TDG, RPA1, CTLA4, TIMP3, TRIM37, ALKBH1, BRCA1, TRG, PIF1, MMP1, COL1A1, SNRPE, RECQL5, NEDD9, AQP4, MIP, PHOX2B, NEWENTRY, YBX1, HMGB1, F11,
DHX9, DCK, ITGB1, XRCC3, DNM1L, HLA-A, MAGT1, SLC25A32, APOA1, MIR122, ABCB1, ATRX, SLC6A3, RAD1, ADAMTS13, KCNA2, LGALS14, TARBP2, NHERF1, NQO1, VPS13B, TYMS, POLA1, SLC28A3, NEIL1,
IL7, ARX, RPL26, MTM1, LDLR, CDH1, P2RY12, RPS3, MAFA, NFKB2, PROS1, STIL, RNF4, SLC2A1, OGT, ROR2, FPGT, THAP1, KMT2A, COMMD1
